Gene list: hsa-miR-891a
Species: Homo sapiens
Database: Harmonizome dataset TargetScan Predicted Nonconserved microRNA Targets
Link: http://www.targetscan.org/cgi-bin/targetscan/vert_70/targetscan.cgi?mirg=hsa-miR-891a
Set type: microRNA
Association: target gene-microRNA associations predicted using nonconserved miRNA seed sequences
Measurement: association by computational motif search

Genes (47):
UBB TMPO POLI HACD3 DAPK1 SYK CNR1 NLRP7 TSHZ2 MYT1L FMN2 HHEX ADAMTSL1 KATNIP TUBGCP3 DRC8 XKR4 CYBC1 RUNX1T1 SGIP1 PRDM6 AFG3L2 XRCC2 UTP25 CAMSAP1
SHPRH MBNL2 DIP2A MLLT3 NPR3 MEFV HERC3 TIMP2 TMEM87A NICN1 MAP9 TAF4 CHM ATP5MF SLC2A4 PRKAR1B HOXA13 SMCR8 VAMP1 DUSP9 CACNB4 CFAP184
